Karpas-422
Homo sapiens, Enrichr library DepMap WG CRISPR Screens Broad CellLines 2019

Set type: genes whose CRISPR knockout reduces the fitness of a cancer cell line
Resource: https://depmap.org/

Genes (420):
MRPS30, HDAC7, NSMCE4A, ACSL3, RRAGC, TADA2B, ELOVL1, MEN1, TMEM230, ATP2B1, SLC25A22, VTI1B, DNAH10, CENPL, SYNCRIP, DLG4, GATC, BRD8, GLS, KCNA7, TAF13, DPPA5, MTCH2, EIF5AL1, UMPS,
MRPL22, ITPKA, RNF145, TSC22D2, SNRPB2, MKNK2, RPUSD4, MRPS2, MLLT1, ALAD, CYP4F11, MOGS, SLC4A7, GPI, MTR, EFR3A, AKT2, TAF1A, DPH2, TADA1, ZNF714, ARSI, GPR61, MTF1, IPPK,
SPPL2C, CARM1, FIS1, PPCDC, FLII, SCO1, RANBP3, PAX5, HNRNPA3, PENK, ALAS1, FECH, SPI1, ZNRD2, HNRNPA2B1, SEL1L, GPR87, MAP2K7, MRPL51, CPAMD8, MIMS1, HAX1, PCGF3, EGLN2, ZNF335,
SLC4A5, LSM10, TRIT1, PROCA1, KCNJ4, FIMP1, SLC20A1, CEP55, CTU1, STK11, ELOF1, ZNF57, MARCHF5, GGT1, NAMPT, PALB2, MRPL44, ARMC5, PIK3CD, PTMA, KXD1, BRPF1, ZFR, MBNL1, SLC7A1,
DAZAP1, EED, BRD2, PCNX3, ZNF425, DEXI, FBXW11, PSD4, AP1S1, GIGYF2, MORF4L1, WDR48, RBM27, SMARCA4, MYO18A, STT3B, GGT7, FAM219A, JADE2, GCLC, GNG2, SLX9, RASSF4, VPS54, ALDH18A1,
IKZF3, BTAF1, TAF6L, XKR7, CAPN3, XPOT, RFX5, ZBTB7A, KCNJ12, MBD2, PTAR1, FDFT1, SPDYC, PAGR1, CCNC, POU2AF3, DPH1, BCL6, TM9SF2, CEP152, BHLHA15, OAZ1, ADAT3, CCNT1, GZMH,
LIG1, CAD, SMARCD1, ABHD17A, CORO6, EFNA4, CASC3, DLST, NOTO, CYB5B, NFE2L1, RANBP1, DPF2, MED24, PRCC, RHOA, RIPK3, PKHD1, IDH3A, CEPT1, PSME2, ADAMTS7, SLC52A2, JTB, RHBDL1,
SMUG1, GTSE1, VPS26A, ZNF133, LTBP3, ARHGAP23, AIFM2, DAXX, MAPKAP1, MEAF6, ATXN2L, TRIR, ATP8B3, CHCHD3, SHLD1, SP3, ZFAT, CTSF, PBX2, AMFR, CAPN5, ASF1A, RRAGA, PHC1, POU2F2,
BCCIP, BRWD1, POU2AF1, PDCL, ATXN7L3, ARID1B, ENSA, RFX6, ATIC, RASGRP2, NDUFB7, EXOC6, OR4A47, TK1, ADAM12, CLPB, BPTF, ATP6V0D1, FLCN, GIGYF1, KPNA6, SHMT2, GNB1, KRT6A, GCH1,
WBP1L, MEF2B, SAP130, TAF12, EIF4E2, MRPL23, DHFR2, MSL1, MYH14, PAICS, MSRB1, SLC16A1, CEP68, CDC42EP2, AMD1, ARID3B, UBN1, CHTOP, JPH4, MUS81, CSDE1, DOT1L, CTDNEP1, MED15, PPP6R2,
SWAP70, KRTAP10-1, H2BC18, CALCB, SLBP, UBE4B, SLC17A9, PDCD6IP, ING5, TM7SF2, POLR2M, SPACA7, ADSS2, TTC7A, EXOC2, ST13, OR7D2, SCRN2, ZSWIM8, OPA1, SMARCA5, HEATR3, CDS2, YPEL3, TRMT61A,
AZIN1, CDH24, TSLIG1, HIF1AN, NCKAP1L, SYT5, FOXN4, IPO5, ITSN2, DNAJC30, UGT1A4, OXA1L, MRPL46, MGAT2, RFK, ZNF506, TULP1, CCND3, PYCR2, EEF1AKMT2, RASGRP1, YWHAE, TM9SF4, COA5, YTHDF2,
FBXL18, SP2, LAMTOR1, DIDO1, FPGS, MRPS18C, CRYBB3, H1-4, RBM23, IER3IP1, RNASEH2A, FN3K, JSRP1, ADAR, GANAB, H3-3B, PMM2, USP18, KLK5, MRPL47, DPH5, KMT2D, STUB1, FRMD6, EML2-AS1,
EPS15L1, EPS8L3, SLC29A2, PI4KB, CABIN1, TMEM201, MRPL48, COQ5, LTB4R2, PGM3, SLC2A1, PRAMEF17, SERPINA5, PHF23, VPS52, KCNA10, NMNAT1, GTF3C3, DET1, TMEM167A, OVGP1, KMT2A, UBE2G2, VPS39, TBX1,
IRF8, ATP1B3, BDH2, EZH2, PEX1, SLC17A7, ATP5MG, RASD2, RRP36, TAF3, LIN54, MATR3, VPS72, TRIM49C, ARF1, DIAPH1, TMEM240, UXS1, MED31, LINC02875, TAF5L, DPEP3, PRKCE, CD19, CRB2,
ARF6, SLC3A2, EBF1, MOK, MRPL37, POLG, ACLY, CTBP2, IL11, ADNP, CIMAP3, SUZ12, RGPD2, HCRTR1, CFB, KIF20A, MGAT1, CDCA3, MTHFD1L, DNMT1, RAB4A, PRDX6, SUPT20H, ICMT, GAL,
DCPS, EIF3J, SH3GL1, MMP19, TBL1XR1, ZC3HC1, DPY30, COX10, CREBBP, TRMT6, EP300, DROSHA, EFHC1, COP1, C19orf38, ZNF383, AMER2, OGDH, ACACA, DPPA2
